Organism: Homo sapiens
Source: KEA3, GTEx.coexp library
Content: genes co-expressed with the kinase across GTEx samples

Co-expressed genes (300):
ABHD1, ACR, ACRBP, ACRV1, ACTL7A, ACTL7B, ACTRT3, ADAD1, ADAM18, ADAM29, ADAM30, ADAM32, AGBL5, AKAP3, ANKRD7, ASB17, BOD1L2, BPIFA3, BRDT, BTG4, C11orf65, C12orf42, C16orf90, C16orf95, C16orf96,
C1orf185, C1orf56, C1orf94, C4orf17, C8orf74, C9orf153, C9orf43, CABYR, CAGE1, CALR3, CASC16, CATSPER3, CATSPER4, CATSPERT, CATSPERZ, CCDC110, CCDC116, CCDC136, CCDC182, CCDC185, CCDC196, CCDC27, CCDC42, CCDC62, CCDC63,
CCDC83, CCDC87, CCDC89, CCER1, CCIN, CCT6B, CCT8L2, CDIPTOSP, CDKN3, CEP295NL, CETN1, CFAP107, CFAP184, CFAP206, CFAP95-DT, CFAP97D1, CHCT1, CIMIP2A, CIMIP4, CMTM2, CNBD2, COIL, CPA5, CSMD2-AS1, CST13P,
CT62, CT75, CYLC2, DAB1-AS1, DDI1, DDX20, DEUP1, DIAPH3-AS1, DNAJB3P, DNAJC5B, DRC10, DRC5, DRICH1, DSCR8, DYDC1, DYNLRB2, EFCAB5, EFCAB6, EQTN, ERICH2, ERICH6, FAM170A, FAM186B, FAM209A, FAM209B,
FAM217A, FAM221B, FAM24A, FANCD2OS, FBXO24, FBXO39, FIMP1, FNDC11, FNDC8, FREY1, FTMT, GALNTL5, GAPDHS, GARIN1B, GARIN2, GARIN3, GGN, GK2, GK3, GOLGA2P9, GOT1L1, GSG1, GTSF1, GTSF1L, HDGFL1,
HMGB4, HSF5, IGSF11-AS1, IL13, INSL6, IQCF1, IQCF3, IQUB, IRAG1-AS1, IRGC, IZUMO2, KCNU1, KDM4D, KIF2B, KLHL10, LARGE-AS1, LCA5L, LDHC, LEF1-AS1, LEMD1, LINC00301, LINC00347, LINC00635, LINC00658, LINC00690,
LINC00927, LINC01095, LINC01191, LINC01304, LINC01350, LINC01471, LINC01539, LINC01553, LINC01676, LINC01760, LINC02583, LINC02612, LINC02874, LINC02901, LINC03156, LRIT1, LRRC18, LRRC74A, LRRIQ3, LRWD1, LYZL1, LYZL2, LYZL4, MAEL, MARCHF10,
MARCHF11, MBD3L1, MCHR2-AS1, MIR663AHG, MISFA, MMEL1, MORC2-AS1, MROH2B, MS4A6E, NT5C1B, NUTM1, ODF1, ODF2, OR2H1, PABPC3, PAPOLB, PDCL2, PDHA2, PDZD9, PEX5L-AS2, PFN4, PGK2, PHACTR2-AS1, PHF7, PIH1D2,
PIPSL, PLCZ1, PP2D1, PPM1G, PPP1R2B, PPP3R2, PRC1-AS1, PRKACG, PROCA1, PRPS1L1, PRR30, PRSS54, PRSS55, REC114, RFPL3S, RGPD4-DT, RGSL1, RIBC2, RNF113B, RNF148, RNF151, RNF32, ROPN1, ROPN1B, ROPN1L,
RPGRIP1, RPL10L, RSPH6A, SAXO1, SEPTIN12, SLC9B1, SLCO6A1, SLIT2-IT1, SMAD1-AS2, SMG7-AS1, SOX30, SPA17, SPACA1, SPACA3, SPACA4, SPACA7, SPATA16, SPATA17, SPATA19, SPATA3-AS1, SPATA31F1, SPATA31G1, SPATA4, SPATA46, SPATS1,
SPMAP2, SPMIP3, SPMIP4, SSMEM1, SUN3, SUN5, SYCE3, TBATA, TBC1D21, TBC1D28, TCP10L, TCP11, TEKT3, TEKT5, TEKTL1, TEX35, TEX38, TEX46, TEX51, TEX55, TEX56P, TMCO2, TMCO5A, TMEM202, TMEM210,
TMEM225B, TMEM270, TPD52L3, TRIML1, TSACC, TSBP1, TSGA13, TSPAN16, TTC23L, TTC29, TTLL13, TTLL5, TULP2, TXNDC2, UBE2U, UBL4B, UBQLN3, WDR53, YBX2, ZBTB20, ZBTB20-AS1, ZC3H11D, ZFAND4, ZNRF4, ZPBP

Kinase: TSSK4 (testis specific serine kinase 4)
